Organism: Rattus norvegicus
Source: Rat Genome Database disease ontology annotations
Evidence codes: ISO sequence orthology

Genes annotated directly (1):
- Six6os1 (Six6 opposite strand transcript 1): ISO from OMIM; ISO from ClinVar PMID:25741868

Disease: primary ovarian insufficiency 18
A primary ovarian insufficiency characterized by irregular menstrual cycles and cessation of menstruation in the third decade of life that has material basis in homozygous or compound heterozygous mutation in C14orf39 on chromosome 14q23.1.
Identifier: DOID:0112269
Synonyms: POF18; premature ovarian failure 18
Parent terms: is a autosomal recessive disease; is a primary ovarian insufficiency
